Organism: Macaca mulatta
Source: Gene Ontology annotations
Aspect: biological process
Evidence codes: IBA biological aspect of ancestor; IEA electronic annotation

Genes annotated directly (1):
- HAUS1 (HAUS augmin like complex subunit 1): involved in, IEA; IBA

Genes annotated directly: involved in, IBA; IEA (7):
- HAUS8 (HAUS augmin like complex subunit 8)
- HAUS2 (HAUS augmin like complex subunit 2)
- STARD9 (StAR related lipid transfer domain containing 9)
- HAUS4 (HAUS augmin like complex subunit 4)
- HAUS5 (HAUS augmin like complex subunit 5)
- KASH5 (KASH domain containing 5)
- HAUS7 (HAUS augmin like complex subunit 7)

Genes annotated directly: involved in, IEA (15):
- CSNK1D (casein kinase 1 delta)
- GTF2B (general transcription factor IIB)
- HAUS3 (HAUS augmin like complex subunit 3)
- HAUS6 (HAUS augmin like complex subunit 6)
- HDAC3 (histone deacetylase 3)
- INO80 (INO80 complex ATPase subunit)
- KIF11 (kinesin family member 11)
- MAP9 (microtubule associated protein 9)
- NCOR1 (nuclear receptor corepressor 1)
- NEK2 (NIMA related kinase 2)
- NEK6 (NIMA related kinase 6)
- NEK7 (NIMA related kinase 7)
- POLN (DNA polymerase nu)
- RCC1 (regulator of chromosome condensation 1)
- RPS3 (ribosomal protein S3)

Genes annotated directly: involved in, IBA (11):
- PPP2R1A (protein phosphatase 2 scaffold subunit Aalpha)
- SAC3D1 (SAC3 domain containing 1)
- MAPRE1 (microtubule associated protein RP/EB family member 1)
- TUBGCP6 (tubulin gamma complex component 6)
- TUBGCP3 (tubulin gamma complex component 3)
- MAPRE2 (microtubule associated protein RP/EB family member 2)
- TUBGCP4 (tubulin gamma complex component 4)
- CEP63 (centrosomal protein 63)
- TUBGCP2 (tubulin gamma complex component 2)
- PPP2R1B (protein phosphatase 2 scaffold subunit Abeta)
- TUBGCP5 (tubulin gamma complex component 5)

Further genes annotated to more specific terms (50):
SMC3, WASHC5, UHRF1, NUMA1, LZTS2, CCDC66, GOLGA2, CCDC61, KANSL1, CCDC69, LSM14A, PIBF1, SKA1, CLASP1, SKA3, KIF2A, PRC1, CHEK2, KIF3B, CLASP2, DDB1, ABRAXAS2, KANSL3, RACGAP1, ZNF207,
INCENP, KPNB1, KIFC1, ARHGEF10, STAG2, AURKB, WRAP73, TPX2, MISP, KIF4A, MZT1, PRICKLE1, STAG1, SMC1A, ABRAXAS1, KIF4B, SPICE1, RAB11A, AAAS, NDC80, SKA2, RHOA, CEP192, KIF23, RANGRF

GO term: spindle assembly
The aggregation, arrangement and bonding together of a set of components to form the spindle, the array of microtubules and associated molecules that serves to move duplicated chromosomes apart.
Identifier: GO:0051225
Synonyms: bipolar spindle biosynthesis; bipolar spindle formation; spindle biosynthesis; spindle formation
Parent terms: is a spindle organization; is a membraneless organelle assembly; part of chromosome segregation
Child terms with annotated genes: spindle midzone assembly (9); anastral spindle assembly (1); meiotic spindle assembly (6); mitotic spindle assembly (42)
